Organism: Drosophila melanogaster
Source: ChIP-Atlas target genes
Method: ChIP-seq peaks within 1 kb of the transcription start site, averaged over public experiments; at most 1,000 genes are listed

Genes ranked by mean peak score (1000):
ORY, Tlk, Rala, sc, Imp, Abcd3, Galphai, upd2, CG12679, CG13300, CG13917, Atx-1, lin-28, mub, miple2, Gnpnat, BTBD9, Atg8a, dpn, brk, Tollo, ro, T48, comm2, Ubx,
vn, svp, trn, sv, mam, cib, nemy, LanB2, Abl, sdk, CG42747, RpL30, ctrip, Vha55, Snx3, abd-A, kni, CG31809, tun, CG8249, TER94, N, CG33325, comm, fj,
CG46388, eyg, SoxN, CG2991, in, Toll-9, bap, Ste12DOR, CG12702, knrl, Mhcl, Akt, Dlg5, CG4970, H15, Rubicon, eya, Socs36E, CG17681, Obp18a, bi, lace, Kr-h1, PhKgamma, jvl,
pico, Nup205, CG17097, Ucp4C, Ucp4B, Kr, trbd, dmt, egr, unc-5, nab, srp, CheB93b, Sar1, cindr, speck, CG45075, CG42788, mRpL13, CG10602, ush, shn, gprs, Tpst, CG46311,
Alk, chic, dco, odd, CG10479, nolo, CG12054, ATPsynC, CG11050, ac, CG18063, RpS28a, Mgat2, Axn, smp-30, numb, CheA84a, cora, gish, Toll-7, CG42340, CG3918, Svil, CG6966, CG6073,
CG34130, SIFaR, btsz, tws, Gp150, Mpcp2, Ir68a, CG43246, RpL22, Awh, drm, chrb, fl(2)d, CG13896, CG13339, TM4SF, CG14563, Ufd1, NaPi-III, alt, CG7655, CG13894, shot, E(spl)m5-HLH, Abd-B,
Btk, IntS6, Rtel1, nht, ct, Top2, CG10026, CG9168, stet, DPCoAC, CG5180, Lac, CG31279, Unc-115a, cic, kek4, CG12236, InR, CG2875, AstA-R1, px, aqz, prage, drongo, Der-1,
wake, esn, CG1354, Ama, kay, nrv2, CG9175, Pits, SNCF, CG14111, grn, mid, CG5674, smg, CG5087, RpS11, CrebB, Sap-r, SK, RhoGEF3, Lk6, Acp36DE, CG43711, CG4293, Appl,
z, boi, Tsp42Ee, Tsp42Ed, His4:CG33909, His4:CG33905, His4:CG33903, His4:CG33901, His4:CG33889, His4:CG33887, His4:CG33885, His4:CG33883, His4:CG31611, His3:CG33866, His3:CG33863, His3:CG33860, His3:CG33857, His3:CG33854, His3:CG33851, His3:CG33848, His3:CG33845, His3:CG33842, His3:CG33839, His3:CG33836, His3:CG33833,
His3:CG33830, His3:CG33827, His3:CG33824, His3:CG33821, His3:CG33818, His3:CG33815, His3:CG33812, His3:CG33809, His3:CG33806, His3:CG33803, His3:CG31613, cad, PAN3, CG32486, RhoU, Naxe, MCU, Lnk, sgll, CG2993, Gyf, cnc, Ugt316A1, Sfxn2, Psc,
CG11123, htk, CG15480, Tfb5, Rtnl1, CG31917, RabGGTa, raskol, ptc, CG7692, CG2924, Akap200, Meltrin, CG13949, wgn, so, THADA, Hers, Sox14, Tm1, Sirup, CG7227, chn, lectin-22C, Su(dx),
hb, Set2, CG1998, CG31612, CG3097, mys, fs(1)h, Su(z)2, Unc-76, Uba1, CG4174, CG16903, CG13380, mtSSB, CG8173, nej, psq, CG1142, His2B:CG33904, His2B:CG33898, His2B:CG33896, His2B:CG33894, His2B:CG33892, His2B:CG33890, His2B:CG33868,
CG8861, CG43693, Dpm3, CG9331, SoYb, Ndf, CG31875, CG2059, CG1677, zen, RpL23A, Mfe2, CG9902, CG11362, Ste:CG33247, Ste:CG33237, Pde11, Adar, FER, RpL23, CG13531, toe, vg, dpp, Tis11,
CG3793, tal-AA, tal-3A, tal-2A, tal-1A, CG6465, CG31637, slou, pyd, PolrMT, CG14339, hkb, Nost, mRpL53, CG33155, AGO1, CG4702, inc, Ste:CG33243, Ste:CG33239, CG5273, CG14795, Oatp30B, CG16813, lobo,
CG13078, CG13077, CG12420, mRpL11, HtrA2, Fbxl7, HmgZ, CG10600, Pomp, Hsp70Ba, CG33170, CG33169, jigr1, pnt, ap, Atpalpha, vir-1, CG8929, apt, pan, trx, Men-b, CG6051, Gli, CG31523,
CG31021, CG2246, Ythdc1, CG12010, CG11964, Ste:CG33236, Myc, CG8306, CG43980, CG12986, cno, stx, ras, mamo, CG45263, bol, Nelf-A, CG3337, CG46412, CG33267, alph, CG31041, Rab26, Pc, RpL7,
Ripalpha, eIF4G2, CG3548, COX7AL2, CG33111, ATPsynF, Rpp20, P5cr-2, COX6B, CG5823, CG33932, CG18809, pbl, Hsp70Bc, cnn, Golgin97, htl, pros, Lrch, CLIP-190, Cyfip, Fkbp39, oc, p23, Sxl,
Hsp70Bb, CG5292, Hacd2, Mapmodulin, CG3358, c11.1, nsl1, Lam, Hel25E, Acyp2, nxf4, CG42680, pkaap, crp, CG6621, E(spl)m3-HLH, NAT1, flz, Atox1, Eip75B, Ste:CG33238, Galphaq, CG45086, milt, Dys,
dachs, Def, CheA29a, Top1, Rh5, Spn28Db, Ptx1, jagn, S, Kaz-m1, c12.2, c12.1, RpL17, Gnf1, Zip99C, Frl, CG34133, CG13484, ASPP, His2A:CG33865, His2A:CG33862, His2A:CG33850, His2A:CG33847, His2A:CG33844, His2A:CG33841,
His2A:CG33838, His2A:CG33835, His2A:CG33832, Snp, CG13501, Ziz, Obp28a, Diap1, modSP, CG33465, spri, ast, CG3626, Tsp96F, Taf1, SppL, His2B:CG33910, His2B:CG33902, His2B:CG17949, dnc, Fib, CG3085, rib, Letm1, mus301,
bnl, alphaTub84B, Tailor, Setx, hh, CG14762, dod, wg, spi, DIP-iota, CG34345, magu, Dis3, Rrp5, Lapsyn, His2A:CG33829, His2A:CG33826, His2A:CG33823, His2A:CG33820, His2A:CG33817, His2A:CG33814, His2A:CG33808, His2A:CG31618, Fen1, Dek,
upd1, csw, r2d2, ec, Herp, HisRS, Bx, Snx27, Ptr, Lar, CG46244, l(3)80Fg, His2B:CG33908, His2B:CG33906, His2B:CG33900, His2B:CG33888, His2B:CG33886, His2B:CG33884, His2B:CG33880, His2B:CG33878, His2B:CG33870, smash, CaMKII, 18w, jumu,
bel, LysB, Gale, NetB, Ntan1, CG43658, jar, CG13465, Fuca, CG18528, CG11714, vas, solo, disco-r, UQCR-Q, TfIIS, Pino, Spec2, RpL13A, Dph4, tara, CG14903, RpL41, Naa30B, NaCP60E,
snRNP-U1-70K, CG17486, CG3638, tko, ftz, Asator, Neto, Tgi, Abp1, Polr2F, PlexB, klu, Df31, bam, GstS1, Rho1, CG8414, VhaAC45, Gnptab, CG2162, velo, Act5C, Mob2, Lim1, nmo,
CG31998, CG15482, mtd, Tim17b1, CG6023, for, Best1, CG11883, mthl14, E(bx), CG17746, CG12581, spg, Apc, toy, mthl1, SNRPG, Snoo, Sin3A, Optix, CG13427, Amph, Vsx2, erm, CG42336,
unc-4, Tak1, Ac78C, MED21, GlcAT-S, Fsn, Dp, mbc, mRpL47, Nup98-96, Kdm3, CG8176, SteXh:CG42398, puml, TTLL12, fal, sob, mRpL1, CG9626, Rcc1, Dscam1, sp3, CG13653, ey, l(3)73Ah,
Lrt, Gmap, CG32163, Nup44A, ACC, sad, Dfd, CG2865, kuz, bun, Doc1, B4, eff, RpL3, CG6693, CG6398, fs(1)N, caup, DAAM, CG45218, Antp, HGTX, robo2, Sbds, Cyp18a1,
Fntb, CG14464, dlp, RecQ5, Nrt, Vps33B, SpdS, Fur1, Calr, CG9171, grh, ci, Eip93F, Ect3, CG31909, Cpr, caps, wcy, SCaMC, CG4949, CG13096, sowah, eIF4H1, dmpd, CG34015,
mld, cv, PGAP1, Dll, atl, Wsck, Pglym78, CG11882, wuho, Top3beta, Pi3K68D, CG42395, CG11791, skd, halo, CG18132, Cerk, Acp26Ab, retn, pre-mod(mdg4)-O, pre-mod(mdg4)-N, pre-mod(mdg4)-AA, Ptpmeg2, Np, homer,
Liprin-alpha, CG13430, BORCS7, mts, betaTub60D, Rack1, ph-d, RpS4, lola, MFS3, tld, Rca1, lawc, arr, SNF4Agamma, Indy, CG8191, CG42851, anne, RpL15, Dhpr, Dhc62B, CG32301, disco, KP78b,
KP78a, Pez, pnr, eEF1alpha1, Hml, gdl-ORF39, gdl, Z600, CG7841, CG3808, ttk, CG31928, mib1, CG13306, yem, Secp43, ND-B8, Ctl2, RasGAP1, CG17544, c(3)G, CG34224, CG13217, CG13216, lbe,
zen2, mfrn, Sema2a, Gp93, CG6470, sick, RpL37A, Plp, ss, ced-6, Ran, MED25, Hs6st, E(spl)malpha-BFM, Nubpl, CG42662, Zasp52, Ppa, slp2, ORMDL, MED1, CG15696, Smg5, Ance, twi,
Cad87A, CG31211, trbl, sktl, mRpL48, CG6497, yellow-e3, Orc4, CG8192, CG12849, ena, Vamp7, Sting, RhoBTB, Ide, scyl, nkd, His4:CG33869, CG9281, CG15601, Itpr, tinc, Rac2, Crk, Alg1,
byn, TfIIA-S, Pli, Usp2, RpS15, CG4927, fwd, CG1598, mIF2, His4:CG33881, His4:CG33879, His4:CG33877, CG8034, hoip, dup, blot, SRPK, Pka-C1, CycE, Sfmbt, CG9752, CG5439, CG43925, Arms, CG2790,
CG12851, uif, sgl, RpL14, Nelf-E, brat, Ulp1, Dr, B-H1, BobA, CG43736, step, Cyp1, CG1416, GstD11, CG10035, yps, CG30184, tna, CG43131, pzg, l(2)34Fd, Rab14, RNASEK, Nsf2,
CG12974, Adss, sli, gro, sll, RpL34b, Echs1, CG8132, Cpsf160, Asx, CG18343, Nuak, Cbl, CG32196, CG2201, scramb1, CG13428, Klp98A, Clamp, CG42354, l(3)neo38, UQCR-C2, trh, myo, eIF1,
RpL28, Arp2, lbk, Lasp, Dab, CG43954, C15, pHCl-1, CG14321, grnd, CG31522, CG10283, car, Grip84, LRP1, CG14757, mirr, PolI, dikar, ball, His2Av, sws, rdx, Pop4, CG7741,
CG6424, CG46315, Pdk1, Or71a, CG30380, CG30379, Ip6k, out, oaf, Slh, Hsp70Bbb, siz, cv-2, Sur-8, p47, mgl, hppy, PRAS40, CG3386, CG2519, Vha44, Hmgs, snRNP-U1-C, gukh, CG17683,
seq, Kdm4B, CG17724, Spt-I, GLaz, CG30015, Nup93-1, Clic, Baldspot, prd, l(1)G0320, RpS28b, Wdr62, Gdap2, eIF2A, hry, CG14561, dac, Pepck1, CG45087, unc, tkv, CG15445, yrt, mRpS16,
cg, SMC2, Ercc1, skl, His1:CG33813, His1:CG31617, dib, TP53INP, zf30C, klar, CSN6, msi, Mat1, CG15160, sced, jing, geminin, corto, CG3894, CG12848, imd, Dp1, aus, stg, fy

Factor: Mad (Mothers against dpp)
